# neural precursor cell proliferation

Organism: Rattus norvegicus
Source: Gene Ontology annotations
Aspect: biological process
Evidence codes: IDA direct assay; IEA electronic annotation; IMP mutant phenotype; ISO sequence orthology; ISS sequence or structural similarity

The multiplication or reproduction of neural precursor cells, resulting in the expansion of a cell population. A neural precursor cell is either a nervous system stem cell or a nervous system progenitor cell.

Genes annotated directly (8):
- Trnp1 (TMF1-regulated nuclear protein 1): involved in, IEA; ISO
- Rarb (retinoic acid receptor, beta): involved in, IDA PMID:19100254
- Ephb1 (Eph receptor B1): involved in, ISS; IEA; ISO
- Cntnap2 (contactin associated protein 2): involved in, IEA; ISO
- Melk (maternal embryonic leucine zipper kinase): involved in, IEA; ISO
- Grn (granulin precursor): involved in, IMP PMID:17179653
- Pax6 (paired box 6): involved in, IMP PMID:22944581
- Ndufs2 (NADH:ubiquinone oxidoreductase core subunit S2): involved in, ISS; IEA; ISO

Genes annotated directly: acts upstream of or within, ISO (18):
- Ankrd11 (ankyrin repeat domain 11)
- Bbs1 (Bardet-Biedl syndrome 1)
- Ckap2l (cytoskeleton associated protein 2-like)
- Cntnap4 (contactin associated protein family member 4)
- Dbx2 (developing brain homeobox 2)
- Hdac3 (histone deacetylase 3)
- Ift20 (intraflagellar transport 20)
- Ift88 (intraflagellar transport 88)
- Kif3a (kinesin family member 3a)
- Lnx2 (ligand of numb-protein X 2)
- Nfia (nuclear factor I/A)
- Nfib (nuclear factor I/B)
- Nfix (nuclear factor I X)
- Orc3 (origin recognition complex, subunit 3)
- Pcnt (pericentrin)
- Rpgrip1 (RPGR interacting protein 1)
- Tarbp2 (Tarbp2 subunit of RISC loading complex)
- Wdr47 (WD repeat domain 47)

Genes annotated directly: involved in, ISO (7):
Bloc1s2, Cxcr4, Dbn1, Heatr1, Shank3, Trim3, Zfp503

Shown not to apply (1):
- Kctd13 (potassium channel tetramerization domain containing 13): involved in, ISO

Further genes annotated to more specific terms (77):
Asz1, Atf5, Daglb, C5ar1, Tead3, Dagla, Rora, Dct, Plxnb2, Gh1, Zzef1, Pcm1, Gbx2, Dock7, Fgfr2, Pou3f2, Fgf13, Fabp7, Fzd3, Tacc1, Zeb2, Acsl6, Wnt3a, Gli3, Igf2bp1,
Mios, Hhip, Pafah1b1, Ncor2, Hook3, Arhgef2, Akna, Ngf, Numbl, Adgrg1, Neurod4, Ascl1, Ifrd1, Wnt1, Sox5, Frs2, Pou3f3, Fgf8, Lhx5, Zfp423, Nde1, Wnt7a, Rrm1, Dixdc1, Aspm,
Rere, Kcna1, Gabrb3, Lef1, Disc1, Kif14, Cep120, Tacc2, Id4, Fzd9, Fgfr1, Six3, Fzd6, Eml1, Wnt2, Arx, Psmg1, Numb, Tacc3, Racgap1, Shh, Hhex, Hmga2, Kif1a, Rab10,
Wnt7b, Emx2

Identifier: GO:0061351
Parent terms: is a cell population proliferation
Child terms with annotated genes: neuroblast proliferation (35); cell proliferation in hindbrain (8); cell proliferation in forebrain (41); cell proliferation in midbrain (6); oligodendrocyte progenitor proliferation (2)
